# SMARCE1

Organism: Homo sapiens
Source: miEAA, NPInter precursor

microRNAs (2):
hsa-mir-1260b, hsa-mir-30c-1
